# choroid cancer

Organism: Homo sapiens
Source: Harmonizome dataset DISEASES Text-mining Gene-Disease Association Evidence Scores
Set type: disease
Association: gene-disease associations from automated text-mining of biomedical literature
Measurement: association by text-mining

Genes (15):
KRTAP1-1 KRTAP1-3 CNTFR IFITM2 SYP NF1 NGFR NF2 CP ABCB1 ACP3 ENO2 HLA-C SMUG1 CALCA
